Organism: Xenopus laevis
Source: Gene Ontology annotations
Aspect: biological process
Evidence codes: IEA electronic annotation

Genes annotated directly: acts upstream of or within, IEA (22):
crhr1.S, dgka.L, dgkb.L, dgkd.L, dgkd.S, dgke.L, dgke.S, dgkk.L, dgkq.L, dgkq.S, dgkz.S, gng13.L, gng13.S, p2ry1.L, p2ry1.S, p2ry2.L, p2ry2.S, p2ry6.L, p2ry6.S, plcb2.L, pth1r.L, pth1r.S

Further genes annotated to more specific terms (3):
agtr1.L, agtr1.S, grm5.S

GO term: phospholipase C-activating G protein-coupled receptor signaling pathway
A G protein-coupled receptor signaling pathway in which the signal is transmitted via the activation of phospholipase C (PLC) and a subsequent increase in the intracellular concentration of inositol trisphosphate (IP3) and diacylglycerol (DAG). IP3 regulates the opening of calcium channels in intracellular calcium store, leading to the release of calcium into the cytosol. Calcium and DAG activate protein kinase C (PKC), which in turn activates downstream effectors.
Identifier: GO:0007200
Synonyms: G protein signaling, coupled to IP3 second messenger (phospholipase C activating); G protein signalling, coupled to IP3 second messenger (phospholipase C activating); G-protein coupled receptor signaling pathway coupled to IP3 second messenger; G-protein signaling, coupled to IP3 second messenger (phospholipase C activating); G-protein signalling, coupled to IP3 second messenger (phospholipase C activating); phospholipase C-activating G-protein coupled receptor signaling pathway
Parent terms: is a G protein-coupled receptor signaling pathway
Child terms with annotated genes: phospholipase C-activating G protein-coupled glutamate receptor signaling pathway (1); phospholipase C-activating angiotensin-activated signaling pathway (2)
